Structure: hindlimb digit epithelium
Species: Mus musculus
Database: Alliance of Genome Resources curated wild-type expression
Identifier: EMAPA:32946
Parent terms: is a digit epithelium; is a foot epithelium; part of hindlimb digit
Aspect: anatomical structure

Genes expressed here (2):
- Fgf8 (fibroblast growth factor 8): (TS21, RNA in situ) PMID:30787437; (TS21, RNA in situ) PMID:32268095; 2 more
- Msx1 (msh homeobox 1): (TS20, RNA in situ) PMID:8792608
